PD129224
Homo sapiens, Probes & Drugs

Targets (24):
- ALK (ALK receptor tyrosine kinase): biochemical pActivity 5.39
- AURKA (aurora kinase A): biochemical pActivity 6.55
- CDK2 (cyclin dependent kinase 2): biochemical pActivity 5.09
- EGFR (epidermal growth factor receptor): biochemical pActivity 5.48
- EPHA4 (EPH receptor A4): biochemical pActivity 5.25
- EPHB4 (EPH receptor B4): biochemical pActivity 5.85
- ERBB2 (erb-b2 receptor tyrosine kinase 2): biochemical pActivity 5.02
- FGFR4 (fibroblast growth factor receptor 4): biochemical pActivity 5.17
- GSK3B (glycogen synthase kinase 3 beta): biochemical pActivity 6.28
- IGF1R (insulin like growth factor 1 receptor): biochemical pActivity 5.19
- INSR (insulin receptor): biochemical pActivity 5.11
- JAK2 (Janus kinase 2): biochemical pActivity 5.44
- JAK3 (Janus kinase 3): biochemical pActivity 6.0
- KDR (kinase insert domain receptor): biochemical pActivity 6.72
- KIT (KIT proto-oncogene, receptor tyrosine kinase): biochemical pActivity 5.21
- LCK (LCK proto-oncogene, Src family tyrosine kinase): biochemical pActivity 5.37
- MAPK1 (mitogen-activated protein kinase 1): biochemical pActivity 5.58
- MAPK8 (mitogen-activated protein kinase 8): biochemical pActivity 6.02
- MAPK9 (mitogen-activated protein kinase 9): biochemical pActivity 6.62
- MAPKAPK2 (MAPK activated protein kinase 2): biochemical pActivity 7.09
- MAPKAPK5 (MAPK activated protein kinase 5): biochemical pActivity 7.55
- MET (MET proto-oncogene, receptor tyrosine kinase): biochemical pActivity 6.85
- PDK1 (pyruvate dehydrogenase kinase 1): biochemical pActivity 5.48
- SYK (spleen associated tyrosine kinase): biochemical pActivity 5.6
